Organism: Homo sapiens
Source: Harmonizome dataset Pathway Commons Protein-Protein Interactions
Set type: interacting protein
Association: protein-protein associations from low-throughput or high-throughput protein-protein interaction data
Measurement: association by data aggregation

Genes (1):
UBC

Gene set: CYP7B1
cytochrome P450, family 7, subfamily B, polypeptide 1. This gene encodes a member of the cytochrome P450 superfamily of enzymes. The cytochrome P450 proteins are monooxygenases which catalyze many reactions involved in drug metabolism and synthesis of cholesterol, steroids and other lipids. This endoplasmic reticulum membrane protein catalyzes the first reaction in the cholesterol catabolic pathway of extrahepatic tissues, which converts cholesterol to bile acids. This enzyme likely plays a minor role in total bile acid synthesis, but may also be involved in the development of atherosclerosis, neurosteroid metabolism and sex hormone synthesis. [provided by RefSeq, Jul 2008] (NCBI Entrez Gene Database, 9420)
Link: http://www.ncbi.nlm.nih.gov/gene/9420
